Gene set: Other symptoms/disorders or the urinary system
Species: Homo sapiens
Database: Enrichr library PheWeb 2019
Set type: genes mapped to variants associated with a trait
Resource: http://pheweb.sph.umich.edu/

Genes (25):
ACAN, CYLC2, DAB1, DTNBP1, FGFR2, FOXA2, GPAM, GSAP, HDGFL1, KIRREL1, KLF6, LHPP, MAGI1, MAGI2, MGC4771, MTSS1, MYOM2, NDUFB9, PCP4, PITX2, PTPRD, REEP3, SAMD12, SMIM21, ST7L
